Disease: factor V amsterdam bleeding disorder
Species: Homo sapiens
Database: GenCC gene-disease validity submissions
Identifier: MONDO:0035743

Genes (1):
- F5 (coagulation factor V): supportive (autosomal dominant, Orphanet) PMID:25634741
